Organism: Drosophila melanogaster
Source: FlyBase gene groups

Members (4):
- Mdr49 (Multi drug resistance 49)
- Mdr50 (Multi drug resistance 50)
- Mdr65 (Multi drug resistance 65)
- CG10226 (uncharacterized protein)

Gene group: Abcb atp-binding cassette transporter subfamily - full transporters (ABCB-FT)
Identifier: FBgg0000551
Parent terms: subgroup of Abcb atp-binding cassette transporter subfamily (ABCB)
